PMC3235907__F1
Homo sapiens, Harmonizome dataset PFOCR Pathway Figure Associations 2023

Clopidogrel activation and platelet aggregation pathways (Pathway Figure Optical Character Recognition, )

Study: PMC3235907
Link: https://pfocr.wikipathways.org/figures/PMC3235907__F1.html
Set type: pathway

Genes (9):
- VWF (von Willebrand factor)
- CYP1A2 (cytochrome P450 family 1 subfamily A member 2)
- ADCY3 (adenylate cyclase 3)
- CYP3A4 (cytochrome P450 family 3 subfamily A member 4)
- F2 (coagulation factor II, thrombin)
- F2R (coagulation factor II thrombin receptor)
- P2RY12 (purinergic receptor P2Y12)
- GNAS (GNAS complex locus)
- TBXAS1 (thromboxane A synthase 1)
